PMC4496176-oncotarget-06-8687-s003.xls-prostate Up-Regulated-03013 RNA Transport 31
Homo sapiens, Enrichr library Rummagene signatures

Study: PMC4496176
Set type: gene sets mined from supplementary tables of open-access papers
Resource: https://rummagene.com/

Labelled up (21):
CCDC6 CREB1 ETV4 HIF1A HNF4A IL6 MYB NFIL3 NRF1 RFX1 SOX5 SPZ1 STAT1 STAT5A STAT6 TAL1 TCF4 VDR YY1 ZBTB16 ZNF143
